Organism: Drosophila melanogaster
Source: FlyBase phenotype annotations (phenotypic class, or the anatomical structure affected)

Genes whose perturbation gives this phenotype (9):
- cher (cheerio): cher<EPSΔ5> PMID:12885568
- da (daughterless): da<hs.PSP> (heat sensitive) PMID:12070099; da<lyh> PMID:12070099
- hh (hedgehog): hh<4> PMID:8620839; hh<11> PMID:8620839; hh<hs.PI> PMID:8620839
- Lar (Leukocyte-antigen-related-like): Lar<bola2> PMID:11688569
- mt:CoI (mitochondrial Cytochrome c oxidase subunit I): mt:CoI<T300I> (heat sensitive) PMID:24614072
- par-1 (par-1): par-1<W3> (germ-line clone) PMID:11245586
- Ppcs (Phosphopantothenoylcysteine synthetase): Ppcs<1>
- slmb (supernumerary limbs): slmb<unspecified> (somatic clone) PMID:15857915
- tsu (tsunagi): tsu<Δ3-5> (germline clone) PMID:17628520

Phenotype: germarium region 2b
Posterior region of germarium region 2. Individual cysts in this region have been fully separated by inwardly migrating follicle cells.
Identifier: FBbt:00004871
Parent terms: is a portion of tissue; is a female-specific anatomical entity; part of germarium region 2
